# SKRC20

Organism: Homo sapiens
Source: Harmonizome dataset DepMap CRISPR Gene Dependency
Set type: cell line
Association: gene-cell line associations by sensitivity of cell line to gene knockdown
Measurement: relative cell proliferation

cell line derived from kidney (Cancer Cell Line Encyclopedia)

Genes (1010):
DYRK4, HNF4G, NLRP3, SERPINA4, OR51B5, CUEDC2, MINDY4, BRINP1, ST8SIA5, CCDC170, OR8D1, PRMT2IP, FCMR, TTLL10, PSAPL1, NEIL3, CEMIP, ZCCHC3, SLC38A9, RNF44, OR5I1, FSD2, TMEM215, C1QTNF2, ARK2N,
TGFB1I1, VXN, CRYL1, INSYN1, SERPINA7, TARBP1, CLDN7, COL23A1, NRG2, LILRB3, CXXC5, ZNF253, SLC38A4, ASB10, PYCARD, MAGT1, SETD9, PROM2, MEAK7, SLC34A1, DCSTAMP, MUC7, RBM47, ASAH2, C19orf47,
BOC, CCDC74A, FLNC, NUDT1, SORCS3, ADH7, HOXD4, GSTO1, FA2H, NOX5, BHLHE22, CYP20A1, SLC13A4, APMAP, ZAR1, FGF6, BROX, SETBP1, KRTAP12-2, PALS2, MOS, PPP1R16B, GYG2, TMPRSS11B, STK17A,
UNC5A, CATSPERG, RP1, AIMP1, SMIM22, SPATA20, HDAC7, RRAS, ZDHHC20, SCARF2, HOXC8, LOC105375355, NKX2-4, TRIM13, SLC13A5, CHD5, MC2R, KIAA1328, EDN3, FAF1, C2orf15, GRID1, F7, SLC5A6, DPY19L3,
DTX3L, ETNK2, HLA-DPA1, FXR2, HS3ST2, TENT4A, UBXN2B, NSMAF, ZNF329, KCNIP3, SACK1D, NPFFR1, TAGLN, SLC26A6, BBIP1, PSTPIP2, LMBR1L, BCAT1, C11orf87, ZNF239, RENBP, PROK2, STPG4, RGS22, ANKRD29,
HSPB1, DSG3, HOXA9, SYNGR4, TNFRSF21, CHRND, RELN, LIPG, ZNF419, KIAA0232, JAKMIP1, FSCB, BFSP1, ARAF, GMPR2, CCDC7, CCL5, CRABP2, TRAPPC3L, MAP2, SFTPA2, SHISA7, CPA1, ZNF317, SHFL,
GATD3, DDRGK1, CCN5, ACTL10, PCED1B, HSD11B2, CXCL14, AKAP12, NR0B1, PLEKHB2, ZXDA, ZNF697, CES4A, OR9G4, NDUFV3, TM4SF1, CD99L2, RBBP8NL, SYTL4, XKR4, CELA1, C15orf40, NXPH1, PWWP3B, CCDC126,
SLC15A2, C1orf56, CFAP418, RAB33B, CREG2, CRH, WAS, EBAG9, MAGEB17, CYP1A1, WWOX, CYP27A1, DHRS13, GALNT12, BEND5, SLC15A3, NMRAL1, CX3CR1, TRAK2, FHIP2A, AP3S2, FAM186B, MINPP1, TPRX1, KIAA1614,
ATG12, GBGT1, NOTCH4, FSTL3, ANKRD55, RSPH1, CEACAM3, RMC1, FBXL22, EIF4EBP1, EVL, SOAT2, DMPK, GPR15, KIF5A, NLGN2, SLC7A13, OR2S2, ZNF692, CSF2, XCR1, S1PR5, IQCF1, NTN4, MLLT3,
HSPH1, PCDHGA10, SLC44A2, TMEM97, ZBTB4, RNF213, DLG4, ZNF445, POU6F1, OBSL1, SLC41A3, PATE1, DAB2, TSGA10, GASK1A, NME7, AP1S3, MOG, CAMK2G, CHST8, CRISP3, POU3F1, SHISA5, CYP4F3, ABHD15,
SGSM1, BMP2, UBE2QL1, ADPRHL1, FASTKD3, KCNT1, LTC4S, ANGPTL8, TSPAN7, TRABD2B, ZKSCAN1, TSPO, GCH1, NAPSA, ARAP1, ITM2A, OR13J1, PRPF40B, BOLL, UBL7, LMAN2L, KLF15, DSG2, HCST, EYA1,
DCUN1D4, CUL4B, NT5C2, STAR, NHERF4, IFT70A, KCNK1, BSPRY, NUAK1, DHH, SLCO3A1, NTAN1, ADAMTS20, NPFF, PLCL1, WFIKKN2, KCNJ8, CCDC184, FOXN2, SCARB1, ZNF646, TM6SF2, PYHIN1, DOCK11, F2RL2,
DDIT3, SPATA21, SLC25A34, COA1, OR5J2, TMED9, DSTYK, PEAK1, CST3, GLI4, ZYG11A, ZNF396, IGF2R, TYW3, TNFSF13B, SGK3, RCN1, ASCL3, GSG1L, TRMT2B, ZNF394, SIMC1, TTYH2, AGXT, USP50,
LIN7A, HAPLN4, RBM11, PTPN18, NNT, TEKTL1, LRRIQ4, CABP7, CAPN11, ODAM, AFF3, CTTNBP2NL, PRDM12, FLT4, UHMK1, NINJ2, ARHGEF4, CLEC4M, AKR1C4, GOLM2, ZNF469, LIPI, MSANTD2, CCL24, DENND2B,
CXorf38, RAET1E, INAVA, MORC2, CEBPD, EEF1AKMT4, CBX6, SH2D4A, SLC50A1, AMER2, FYB1, SLC35D1, EPHA1, SLC25A43, TPPP3, ZFP1, MANSC4, NIPAL2, C8orf74, ICAM3, PROCR, TIAM2, BCKDK, SLC22A8, SIGLEC15,
GORAB, MAPRE2, NIBAN3, ADRA2A, PPM1M, TMEM213, TNXB, HSD17B1, PEX6, PATJ, PLEKHG6, DHTKD1, ARHGAP10, NCKAP1L, ZNF202, SH3BP5L, ZBTB24, IL5RA, FABP1, SLC35F5, DDI1, RNF112, NR4A3, PLA2G4A, HOXB13,
CPEB2, CLEC4D, CDK14, THEM5, INPP5B, PCDH12, PCDH7, LCP2, ISX, ATCAY, RBPMS, R3HDML, CLDN3, ISOC2, CHI3L1, HOXC11, RET, YTHDC2, TUSC2, NOX1, ASB11, ZNF512, LRRC7, SYT10, SERTAD1,
URAD, DKK3, TMEM69, VSX1, CDC42EP4, PRAMEF1, GSTM3, TLCD3A, LIME1, ELOA, LGI2, SLC10A3, SMIM2, GNAT1, CD200, C8orf58, SNX18, PLA2G1B, ERO1B, LYLDT1, FGG, HIPK1, MMEL1, TNFRSF1B, VPS13C,
GAD1, ISOC1, ARHGEF40, C20orf141, DUSP9, CNTNAP5, ZNF839, MMP10, AGTR2, USP17L13, FGF17, TRPA1, GIPR, DAB2IP, CHPF, OR10Z1, VAMP8, TTC39C, ORAI3, ZC3HC1, COL16A1, RASEF, CRX, SPATS2, DYNC1LI2,
RUSF1, OTOF, GON7, NIPSNAP3A, UBXN4, PROKR2, NTRK3, ODAPH, CRYGN, HOXB8, KLHDC8B, PPP1R1A, S100Z, ANKHD1, EPDR1, ELN, CD247, CRP, SH2D1B, FBXO43, JMJD8, NUTM2G, NMNAT3, TMEM63A, CADM1,
MOB2, ZMYM2, BCKDHA, HEPACAM, SLC12A3, ARHGAP44, RABEP2, SLC25A4, MYO1E, RASGEF1A, PAGE4, FFAR4, CCDC15, ZNF79, KLK11, FLNB, MAP3K11, LAIR2, CPAP, PTGFRN, FOXI1, PHF24, GCNT3, RNF220, ATAD2B,
DCBLD2, ZNF398, SPAG4, SLC48A1, PSMD10, SPRED3, OR5H2, GZMA, TMEM151B, ADAM12, SSNA1, LAX1, CHIC1, SOCS7, HTR1F, PRDM14, OR6T1, SYNPO2, KIF2C, RFTN2, ATP6V0E2, MPV17L2, PDGFC, LDHB, CNTN6,
LITAF, PRSS48, OR2B11, FSTL1, MYEF2, ANGPT1, SLC25A15, SEC31B, DNAAF3, RD3L, TMEM150B, LRRC4, CD6, SOHLH2, OR51D1, ZNF24, TIGD7, JPH1, ZBTB47, ST6GALNAC6, KLHL33, SLC25A29, REPS2, MAF, AIG1,
LACRT, TESMIN, SLITRK2, DNAJB5, MS4A3, HUNK, ZBP1, SMIM10, RND3, SH3YL1, UBE3C, FAHD2A, TMED6, VPS26B, GNG10, SLC14A1, CCDC134, TMTC3, CIB2, CCDC9B, SPTAN1, HRCT1, GPR179, RHOBTB1, ZNF449,
LECT2, LRRC27, CHD6, PCDHGC5, ZNF506, LDLRAD1, DCST1, ITPR3, THAP10, FCN1, C6orf62, S100A16, PLEKHA5, GSTA3, CUL9, USP11, LEPR, GIMAP7, BTN3A1, RAD54L, ADAM8, TLX3, RDH10, SYT3, MSH5,
KDM5A, GNG13, APLNR, PCDHGB6, KIF22, TPGS2, CHSY3, PHKA2, ITPR2, ADGRG2, MET, NCKAP5, CEACAM16, CASP4, NFATC4, MTMR6, ZNF385A, IL13, UST, GJA8, LBX2, NKX6-2, OR5B3, OR4S2, SS18L1,
COPS9, DDN, TENM3, GYPE, TM4SF20, STMN2, MAN1C1, GEM, LRRC25, LAPTM4A, HTRA3, SLC10A4, PHF7, BLID, SPP1, LBP, PARP4, IFIH1, SMARCD2, LHFPL4, KCNAB3, CLDN11, CCDC125, PHYKPL, DLGAP2,
OR10AG1, RASIP1, CTSE, HAPLN3, TUBA1A, PAXX, GP6, CACNA1C, OR8K1, GMCL1, ANXA1, NTSR2, NR2F2, TTLL1, GGH, OR51E1, CCND3, LRSAM1, SLC35E4, ZNF695, C9orf40, ADCYAP1R1, DPYS, ACTR1B, CFAP126,
EIF1B, SYDE2, DCDC2B, NSUN3, OSBPL5, FAM241A, WNT5A, TAS2R41, NECTIN2, MTNAP1, IGSF21, RNF17, OXLD1, SLC35F1, RNF149, RAET1G, HOXC10, ZNF780A, ZNF792, BRICD5, RTN4, VPS39, RXFP1, YJEFN3, ANXA8L1,
TBC1D9B, BCAP31, PER1, CRB2, PUS7L, STX12, ZNF281, ZNF552, NELL2, ZNF653, SPOPL, MCHR1, CLDN18, ARMH4, VWA7, MARK4, HPDL, ANXA6, RIPK4, CALY, ATOH7, TMEM70, DNASE1L2, PPEF2, FGF11,
HILPDA, IDH2, MYL6B, TLR9, OR51B4, CASP14, PLEKHF2, CCDC159, IFT20, TRIM39, NAGA, KPNA2, RBP3, CIBAR2, ZP2, MAGEB4, C11orf52, OPALIN, XKR7, TMEM59L, KCNC2, IL11, TMPRSS3, OR1G1, CYSRT1,
SMLR1, TIMP3, CDX4, STAG3, HAS3, GSTCD, RHOT1, OR6X1, TCAF1, NKX2-2, TIE1, POU3F3, RAB4A, RAB15, LRRC41, SHLD2, CPA6, ZC3H12A, ARHGEF10, IGFN1, PAX2, TSPYL6, PRSS53, EDN2, PACRGL,
SERPINB9, ACRBP, OR10A5, UGGT1, AKAP13, SELENOT, NRL, CST7, C3, ADGRD1, NOVA2, SOFU1, IL6R, TMEM82, SPINK4, GLTPD2, FAM171A1, CST11, ABHD10, CLTB, CDO1, ATAD3C, FAIM2, BAAT, CCDC33,
GATAD2A, CHCHD10, ASB14, PNPLA1, PTX4, TRIM72, NEURL1B, UBAP1L, VMA21, SPATA33, NLGN3, FZD3, ZNF391, PDS5A, DUSP22, PRDM6, MMP16, OR8J1, GRIA4, ZNF101, KALRN, RETNLB, DOK1, CDK18, SREBF1,
LHFPL6, NME3, RXRB, ZEB2, KIAA0586, CCNL2, DLX2, SLC66A3, AKR1A1, FKRP, TEDC2, LAMA4, AEBP1, COL5A1, UBR3, TGFB1, CCDC120, NEUROD2, RBM46, CATSPERE, SRSF4, PRKAB1, IFI44L, SYCE2, ACOXL,
RAB3D, CNTN2, EFCAB12, ENPP7, SLC1A7, MBLAC2, REEP6, USP6, ARHGEF1, APOO, HTR2B, JAM3, TOLLIP, SIAE, CEP170, RHEBL1, SARAF, GNAQ, CATSPER3, SYNGR1, LRP2, LIMCH1, ATP23, ADGRE3, PROCA1,
ENTR1, ASIC3, ANXA11, NPBWR1, BRPF3, AP3B2, MTCP1, REXO5, OGA, KIR3DL3, CGREF1, IGFBP3, INO80C, TSPAN19, IGDCC3, GPR158, KNCN, STAG2, STARD4, SNAI1, IWS1, BPI, DFFA, DACT1, ZFAND5,
ZNF660, CNIH4, HES3, NSUN5, RCVRN, CDCA3, SAT2, CCK, RIN1, BTBD17, FUNDC1, PCLO, DVL3, SLC16A13, ZNF628, SCT, SLC25A47, ANKRD26, NHSL3, FAH, GCC2, HOXA7, TMEM171, LAMB2, GPR37,
HACD1, CD320, PARP15, SCML2, C7orf33, SIGLEC7, CABP4, SLC38A2, GPATCH3, SPATA7, NFKBIE, RRAGB, FRG1, CCDC186, FRMPD1, SPATA13, GATA6, CSN2, ZNF835, SCAF1, STK24, CLEC4G, MRAS, ERBB2, ZC3H6,
AGTR1, CYP4F12, PSKH2, SIM2, PDXP, TXNDC8, C6orf47, LMBRD2, MAS1L, EID2B, LGALS4, TRIO, TRIM42, MAML1, SLC60A1, NPC1L1, CCNT1, LYPD1, GRPEL2, PTPN22, PLAG1, XRCC1, TMEM115, B4GALT6, CPA2,
EDAR, P3H2, LAD1, ARTN, TTF1, SH3BGRL, HCFC1R1, DHRS4L2, SPNS1, H3C4

Link: https://depmap.org/portal/cell_line/ACH-000385
